regulation of cell size
Escherichia coli K-12, Gene Ontology annotations

Any process that modulates the size of a cell.

Identifier: GO:0008361
Synonyms: cell size control
Parent terms: is a regulation of cellular component size
Child terms with annotated genes: cell volume homeostasis (5)
Aspect: biological process
Evidence codes: IMP mutant phenotype

Genes annotated directly (1):
- opgH (osmoregulated periplasmic glucans biosynthesis protein H): acts upstream of or within, IMP PMID:23935518

Further genes annotated to more specific terms (5):
- mscK (potassium dependent, small conductance mechanosensitive channel)
- aqpZ (water channel AqpZ)
- cvrA (putative K(+):H(+) antiporter)
- mscS (small conductance mechanosensitive channel MscS)
- mscL (large conductance mechanosensitive channel)
